Organism: Mus musculus
Source: Gene Ontology annotations
Aspect: biological process
Evidence codes: IBA biological aspect of ancestor; IEA electronic annotation; IGI genetic interaction; IMP mutant phenotype; ISA sequence alignment; ISO sequence orthology; ISS sequence or structural similarity

Genes annotated directly (18):
- Myo9a (myosin IXa): involved in, ISS; IBA; IEA; ISO
- Nherf1 (NHERF family PDZ scaffold protein 1): involved in, IEA; ISO
- Crb3 (crumbs family member 3): acts upstream of or within, ISA PMID:12771187
- Foxf1 (forkhead box F1): acts upstream of or within, IGI with Foxf2 (occurs in gut endothelial cell; occurs in colon epithelium) PMID:16439479
- Spag6l (sperm associated antigen 6-like): acts upstream of or within, IMP (occurs in tracheal epithelial cell; occurs in trachea epithelium) PMID:25333478
- Ophn1 (oligophrenin 1): involved in, ISS; IEA; ISO
- Ptk7 (PTK7 protein tyrosine kinase 7): acts upstream of or within, IMP (occurs in auditory hair cell; occurs in organ of Corti) PMID:15229603
- Ttc8 (tetratricopeptide repeat domain 8): acts upstream of or within, IMP (occurs in cochlear inner hair cell; occurs in cochlea) PMID:25605782; IMP (occurs in cochlear outer hair cell; occurs in cochlea) PMID:25605782
- Syne4 (spectrin repeat containing, nuclear envelope family member 4): involved in, IMP PMID:19164528; IBA
- Tcf15 (transcription factor 15): acts upstream of or within, IMP (occurs in trunk somite) PMID:24038871
- Sh3bp1 (SH3-domain binding protein 1): involved in, ISS; ISO
- Cdc42 (cell division cycle 42): involved in, ISS; IEA; ISO
- Ift20 (intraflagellar transport 20): acts upstream of or within, IMP (occurs in cochlear inner hair cell; occurs in cochlea) PMID:25605782; IMP (occurs in cochlear outer hair cell; occurs in cochlea) PMID:25605782
- Camsap3 (calmodulin regulated spectrin-associated protein family, member 3): involved in, IMP PMID:26715742; ISS; IEA; ISO
- Wnt5a (WNT family member 5A): acts upstream of or within, IGI with Wnt11 (occurs in notochordal sheath cell; occurs in notochord) PMID:25813538
- Msn (moesin): involved in, IEA; ISO
- Rhoa (ras homolog family member A): involved in, ISS; IEA; ISO
- Lama1 (laminin, alpha 1): acts upstream of or within, IMP (occurs in epithelial cell; occurs in epiblast) PMID:15668394

Further genes annotated to more specific terms (1):
Fat1

GO term: establishment of epithelial cell apical/basal polarity
The specification and formation of the apicobasal polarity of an epithelial cell.
Identifier: GO:0045198
Parent terms: is a polarized epithelial cell differentiation; is a establishment of apical/basal cell polarity; is a establishment or maintenance of epithelial cell apical/basal polarity; is a establishment of epithelial cell polarity
Child terms with annotated genes: establishment of epithelial cell apical/basal polarity involved in camera-type eye morphogenesis (1)
